# negative regulation of necroptotic process

Organism: Rattus norvegicus
Source: Gene Ontology annotations
Aspect: biological process
Evidence codes: IBA biological aspect of ancestor; IDA direct assay; IEA electronic annotation; ISO sequence orthology; ISS sequence or structural similarity

Any process that decreases the rate, frequency or extent of a necroptotic process, a necrotic cell death process that results from the activation of endogenous cellular processes, such as signaling involving death domain receptors or Toll-like receptors.

Genes annotated directly (3):
- Casp8 (caspase 8): acts upstream of or within, ISO | involved in, ISS; IEA; ISO
- H19 (H19 imprinted maternally expressed transcript): involved in, IDA (part of cellular response to hydrogen peroxide) PMID:26038570
- Birc2 (baculoviral IAP repeat-containing 2): acts upstream of or within, ISO | involved in, IBA; IEA

Genes annotated directly: involved in, ISO (12):
- Arhgef2 (Rho/Rac guanine nucleotide exchange factor 2)
- Casp2 (caspase 2)
- Cav1 (caveolin 1)
- Mir101-2 (microRNA 101-2)
- Mir101a (microRNA 101a)
- Mir214 (microRNA 214)
- Mir22 (microRNA 22)
- Mir221 (microRNA 221)
- Mutyh (mutY DNA glycosylase)
- Peli1 (pellino E3 ubiquitin protein ligase 1)
- Slc25a4 (solute carrier family 25 member 4)
- Ybx3 (Y box binding protein 3)

Genes annotated directly: acts upstream of or within, ISO (4):
Cflar Fadd Rbck1 Rnf31

Genes annotated directly: involved in, IEA; ISO (5):
- Adprs (ADP-ribosylserine hydrolase)
- Birc3 (baculoviral IAP repeat-containing 3)
- Bok (BCL2 family apoptosis regulator BOK)
- Map3k7 (mitogen activated protein kinase kinase kinase 7)
- Ripk1 (receptor interacting serine/threonine kinase 1)

Identifier: GO:0060546
Parent terms: is a regulation of necroptotic process; is a negative regulation of programmed necrotic cell death
Regulates: negatively regulates necroptotic process
